Organism: Homo sapiens
Source: DisGeNET, all sources
Class: Disease or Syndrome

Score below 0.1, mostly text-mined (10):
- HLA-DRB1 (major histocompatibility complex, class II, DR beta 1)
- CRH (corticotropin releasing hormone)
- CTSB (cathepsin B)
- CTSL (cathepsin L)
- MMP1 (matrix metallopeptidase 1)
- NHS (NHS actin remodeling regulator)
- VIM (vimentin)
- PDPN (podoplanin)
- CNTRL (centriolin)
- CDC42EP1 (CDC42 effector protein 1)

Disease: Early Inflammatory Arthritis
UMLS: C3899281
